Structure: ASI
Species: Caenorhabditis elegans
Database: WormBase anatomy annotations
Description: Neuron class of two ciliated neurons that are part of the amphid sensilla; the endings are in the amphid channel, which is open to the outside.
Identifier: WBbt:0005666
Parent terms: is a amphid neuron; is a chemosensory neuron
Child terms with annotated genes: ASIR (536); ASIL (649)
Further genes annotated only to more specific terms: 543

Genes expressed here (2):
- B0222.1 (CX domain-containing protein): enriched, WBPaper00061340; WBPaper00061651
- C50F4.6 (Cold-shock protein): enriched, WBPaper00061340; WBPaper00061651

Genes expressed here: enriched, WBPaper00061340 (298):
knl-2, aspm-1, Y106G6H.16, gmap-1, mcm-2, pcmd-1, R04A9.7, sdz-4, fbxb-78, fbxb-88, smc-4, mcm-5, toe-2, zip-7, rpa-1, F53H1.4, trt-1, rsa-2, pif-1, cks-1, cdk-2, cya-1, cav-1, F36H5.13, fbxb-1,
gmn-1, C24H12.1, dsl-1, atz-1, Y27F2A.8, T24C4.2, F33E2.5, Y45G5AM.5, W08F4.13, C33E10.1, erh-2, unc-84, tim-1, Y69A2AR.28, unc-61, fbxb-70, T02G6.5, Y75B8A.18, C39B5.2, Y51H7C.15, his-24, C09G4.4, fbxb-40, sdz-14, Y94H6A.3,
hil-3, sdz-5, K07A1.15, cdl-1, ngn-1, ctf-8, droe-4, sws-1, duxl-1, T04D1.2, cht-1, F45C12.17, T28C6.10, F26F4.8, C03C10.5, his-32, fbxb-54, fbxb-7, ctf-18, M01D1.12, Y82E9BR.1, srx-50, gem-4, smo-1, hcp-2,
col-111, Y71F9AL.6, hcp-6, C12D5.4, Y71F9AL.7, F15A4.2, rga-4, fbxb-75, fbxa-103, set-1, zyg-9, Y45G5AM.7, rpa-2, tyms-1, fbxb-102, kbp-2, C52A10.3, dmd-5, top-2, T25E12.6, hcp-4, ztf-11, Y116F11A.1, fbxb-100, fbxb-45,
fbxb-52, fbxb-62, C03D6.9, lelo-3, mel-28, mcm-7, cdt-1, fbxb-108, tir-1, lin-35, Y41D4A.3, F22E5.20, arrd-1, mdf-2, fbxb-10, cyb-1, F49B2.9, mcm-3, C41D11.9, hsp-16.41, cye-1, K01A6.5, zen-4, mix-1, pcn-1,
C40A11.4, clec-12, skr-21, ces-1, kvs-2, isw-1, T24B8.3, bra-1, T19C3.5, sas-7, fbxc-36, srt-41, Y82E9BR.17, M163.8, sptf-1, F55C9.14, pola-1, fbxb-65, sdz-28, srt-42, tofu-6, F21D9.11, fbxb-18, bub-1, F44E5.5,
vrk-1, acs-2, fbxb-26, zeel-1, fbxb-37, cutl-20, F34D6.1, rnr-1, atg-10, lbp-1, fbxl-5, dgn-1, fbxc-29, lig-1, fbxb-8, chk-1, ced-11, C08F1.6, Y37E3.30, M03B6.4, bmk-1, Y46G5A.8, kle-2, rfc-4, div-1,
F29G9.1, hlh-16, orc-3, nhr-67, fbxc-14, pup-2, dsl-2, rnst-2, ceh-43, ins-2, ceh-37, rbm-3.2, C36B1.14, F48E3.6, fzy-1, fbxb-41, W04A8.3, fbxb-66, orc-1, T27A1.2, mom-5, rol-8, C08F8.15, rfc-3, cyd-1,
trr-1, sas-5, Y47G6A.31, W04A8.1, chaf-1, hmg-1.1, fbxb-35, F39F10.4, K03H1.7, fbxc-18, fbxb-67, citk-2, F33H2.3, ZK930.6, F10C1.9, rgs-11, rnr-2, gfi-3, pold-2, sto-1, rif-1.1, lelo-4, cec-8, inx-2, fbxb-60,
ctf-4, ndc-80, clec-266, fbxb-36, F58D2.3, fbxb-72, fbxb-15, fbxb-51, rba-1, capg-2, K04G2.10, Y17G9B.11, zig-4, fbxb-104, her-1, mcm-6, air-2, F14B6.3, Y17G9B.2, C06E1.1, T27F6.10, B0281.5, skpt-1, cdk-1, T03F1.6,
F57G9.3, cyb-3, zip-8, fbxb-19, clc-24, fbxb-107, hlh-14, mis-12, fbxb-25, cnt-2, F45D11.5, rbm-3.1, fbxb-11, T27F6.1, nop-1, olrn-1, Y23H5A.2, T19H12.2, srt-28, K12H6.6, ced-8, crn-1, fbxb-71, cpf-1, jmjd-3.2,
clec-196, unc-39, ify-1, lin-32, fbxc-25, fbxc-20, sgo-1, pri-2, hasp-1, spdl-1, acs-4, tost-1, mcm-4, K02B12.2, lin-53, his-3, T05D4.2, C43D7.8, hil-2, lron-11, fbxl-2, C08F1.10, Y47D3A.1

Genes expressed here: enriched, WBPaper00061651 (151):
ins-24, K03H6.4, Y94H6A.10, fbxa-24, T05G5.5, F49E12.8, srd-70, bbs-5, T23B3.2, unc-3, skn-1, abhd-5.2, C30H6.12, ins-9, T11B7.2, F07G6.11, nssp-63, C06B3.6, srx-43, C31H2.3, nhr-198, srab-17, nssp-51, F32A7.8, C49G7.10,
swsn-4, Y60C6A.1, nhr-20, nlp-14, C03E10.3, R13H7.2, F38B2.2, nssp-83, snt-4, nlp-1, nlp-99, neg-1, R02F11.2, gpc-1, srd-42, F49E8.6, tsp-4, lgc-20, his-37, K08C7.4, cal-8, Y41E3.5, pmk-3, F33E2.10, nlp-57,
K09D9.1, nipi-3, F58B4.6, osm-6, daf-7, ins-4, srg-56, nhr-57, ins-5, che-13, rgs-3, snrp-40.1, Y102A11A.9, gst-1, nex-4, flp-5, C35E7.11, ZK54.3, F14D7.8, nhr-158, nssp-85, R102.2, daf-28, his-35, F17C11.11,
F58H10.1, ZC132.11, ZK856.14, Y38H6C.8, C46C11.3, F38B7.3, C03H5.7, xbx-3, aip-1, R102.1, istr-1, gst-12, srm-6, asp-3, F13A2.2, M04D8.4, srg-29, osm-10, gpa-4, rfip-1, bbs-8, sra-17, irg-2, trcs-2, ins-22,
C35E7.2, Y43F8B.2, H10D18.1, Y17D7B.10, ift-81, srg-47, lsy-22, C11E4.8, egl-26, F47B8.2, T06G6.3, odr-4, C30F8.3, cyp-33C8, R13H4.5, sru-5, ins-3, R10F2.4, dyf-13, K07C11.10, R11D1.2, E02A10.3, ceh-57, srd-53, C33A12.4,
F17A9.4, F56C3.4, C52A11.3, shk-1, ifta-2, Y41E3.6, glb-25, F46A8.13, dmd-6, ift-20, str-37, C46H3.1, ins-6, F10E9.1, T25B6.6, ins-30, F18E3.13, nhr-45, maph-9, arl-3, W02D9.9, T27A10.2, ins-26, linc-7, F21C10.3,
F21C10.19
